Compounds and their targets, DGIdb
Organism: Homo sapiens
Each line gives the genes, then the name.

PDE4D (inhibitor; GuideToPharmacology) -> LEO 29102
PDE4D (inhibitor; GuideToPharmacology); MAPK14 (inhibitor; GuideToPharmacology); PDE4B (inhibitor; GuideToPharmacology) -> CBS-3595
PDE4D (inhibitor; GuideToPharmacology); PDE1C (inhibitor; GuideToPharmacology); PDE5A (inhibitor; GuideToPharmacology) -> COMPOUND 3M [PMID: 32603117]
PDE4D (modulator; GuideToPharmacology, TTD) -> BPN14770
PDE5A (DTC) -> LORNEIC ACID A
PDE5A (TTD) -> UK-371800
PDE5A (TTD) -> ICARIIN
PDE5A (TTD); SERPING1 (TTD) -> RHUCIN
PDE5A (TdgClinicalTrial) -> OSI-461
PDE5A (TdgClinicalTrial) -> SLX-2101
PDE5A (inhibitor; ChEMBL) -> VARDENAFIL HYDROCHLORIDE TRIHYDRATE
PDE5A (inhibitor; ChEMBL) -> PF-03049423
PDE5A (inhibitor; ChEMBL, GuideToPharmacology) -> GISADENAFIL
PDE5A (inhibitor; ChEMBL, GuideToPharmacology, TEND, TTD, TdgClinicalTrial) -> UDENAFIL
PDE5A (inhibitor; ChEMBL, GuideToPharmacology, TTD) -> PF-00489791
PDE5A (inhibitor; ChEMBL, TTD, TdgClinicalTrial) -> AVANAFIL
PDE5A (inhibitor; GuideToPharmacology) -> TUNODAFIL
PDE5A (inhibitor; GuideToPharmacology) -> TPN171
PDE5A (inhibitor; GuideToPharmacology) -> T0156
PDE5A (inhibitor; GuideToPharmacology) -> NITROSOPRODENAFIL
PDE5A (inhibitor; GuideToPharmacology); PDE6A (inhibitor; GuideToPharmacology) -> COMPOUND 53 [PMID: 19631533]
PDE8A (inhibitor; GuideToPharmacology) -> PF-04957325
PDE9A (inhibitor; ChEMBL) -> OSORESNONTRINE
PDE9A (inhibitor; ChEMBL) -> IRSENONTRINE
PDE9A (inhibitor; ChEMBL) -> PF-04447943
PDE9A (inhibitor; ChEMBL) -> TOVINONTRINE
PDF (TTD) -> QUINOLONYL-OXAZOLIDINONE ANTIBIOTIC DNV3837
PDF (TTD) -> CHLORPROGUANIL
PDF (TTD); HNMT (TTD); NFE2L2 (DTC) -> METOPRINE
PDGFB (TTD) -> GAM-501
PDGFB (TTD) -> CR-002
PDGFB (TdgClinicalTrial) -> ADENOVIRAL PDGF B
PDGFD (TdgClinicalTrial) -> CR002
PDGFRA (PharmGKB); FIP1L1 (PharmGKB); IL5 (inhibitor; ChEMBL, TTD, TdgClinicalTrial) -> MEPOLIZUMAB
PDGFRA (TTD) -> PMID28460551-Compound-1
PDGFRA (TdgClinicalTrial); PDGFRB (TdgClinicalTrial) -> PLATELET-DERIVED GROWTH FACTOR (PDGF)
PDGFRA (antibody, inhibitor; ChEMBL, FDA, GuideToPharmacology, PharmGKB, TTD, TdgClinicalTrial) -> OLARATUMAB
PDGFRA (antibody, inhibitor; ChEMBL, MyCancerGenome, TALC, TTD) -> TOVETUMAB
PDGFRA (inhibitor; GuideToPharmacology); PDGFRB (inhibitor; GuideToPharmacology); KIT (inhibitor; GuideToPharmacology) -> CP-673451
PDGFRB (CIViC); JAK2 (JAX-CKB) -> CHZ868
